colon atresia
Mus musculus, Mouse Genome Informatics, Mammalian Phenotype annotations of single-gene genotypes

congenital blockage or absence of the lumen of the colon

Identifier: MP:0031343
Synonyms: colonic atresia
Parent terms: is a abnormal colon morphology

Genes whose perturbation gives this phenotype (1):
- Fgf10 (fibroblast growth factor 10): Fgf10<tm1.1(cre/ERT2)Sbel>/Fgf10<tm1.1(cre/ERT2)Sbel> PMID:22719891
